Organism: Aspergillus nidulans FGSC A4
Source: Gene Ontology annotations
Aspect: biological process
Evidence codes: IBA biological aspect of ancestor; IEP expression pattern

Genes annotated directly (4):
- brlA (C2H2 type transcription factor BrlA): involved in, IBA | acts upstream of or within, IEP PMID:7894714
- atg1 (serine/threonine protein kinase ATG1): involved in, IBA
- ANIA_09448 (uncharacterized protein): involved in, IBA
- sebA (protein msnA): involved in, IBA

Further genes annotated to more specific terms (50):
- ANIA_00953 (GTR/RAG family Ras-related GTP-binding protein)
- sidA
- ANIA_04255 (hexokinase hxkC)
- ANIA_10213 (beclin 1)
- mirC (siderophore transporter mirC)
- ANIA_04080 (GTP-binding protein RBG1)
- psrA
- ANIA_02238 (putative DnaJ domain protein Psi)
- snf4 (AMP-activated serine/threonine-protein kinase regulatory subunit SNF4)
- acuK
- flbD (protein flbD)
- ANIA_08836 (serine/threonine protein kinase CLA4)
- catA (catalase catA)
- atg5
- ANIA_05889 (protein seh1)
- mirB (protein mirB)
- ANIA_08701 (Mtc5p)
- ANIA_06191 (GTP-binding protein)
- ANIA_01812 (protein jlbA)
- ANIA_00439 (nitrogen permease regulating protein NPR2)
- cpcB (guanine nucleotide-binding protein subunit beta)
- sodA
- ste20
- ANIA_11058 (uncharacterized protein)
- ANIA_02244 (putative GTP binding protein (Gtp1))
- sidC (nonribosomal siderophore peptide synthase SidC)
- treB
- ANIA_05912 (Arf family GTPase ARL1)
- ANIA_02180 (protein xprF)
- ANIA_04876 (protein vps41)
- ANIA_10734 (putative translational activator)
- ANIA_02731 (type I HSP40 co-chaperone YDJ1)
- ANIA_05708 (uncharacterized protein)
- ANIA_08796 (Rag GTPase GTR1)
- npr3
- ANIA_03646 (RWD domain-containing protein)
- ANIA_07321 (protein hriA)
- prnC (1-pyrroline-5-carboxylate dehydrogenase prnC)
- katG
- ANIA_02278 (putative RSC complex subunit (Sth1))
- atg7
- atg8
- prnD (protein prnD)
- cpcC (serine/threonine-protein kinase gcn2)
- LSM4
- sod2 (superoxide dismutase sodB)
- ANIA_04639 (ubiquitin-binding TORC1 subunit KOG1)
- kin28 (TFIIH complex serine/threonine-protein kinase subunit KIN28)
- ANIA_04315 (putative AAA family ATPase GCN20)
- ANIA_05728 (protein stk22)

GO term: response to starvation
Any process that results in a change in state or activity of a cell or an organism (in terms of movement, secretion, enzyme production, gene expression, etc.) as a result of a starvation stimulus, deprivation of nourishment.
Identifier: GO:0042594
Parent terms: is a response to stress; is a response to nutrient levels
Child terms with annotated genes: cellular response to starvation (51); response to metal ion starvation (1); response to amino acid starvation (16)
